GO term: regulation of hair follicle cell proliferation
Species: Rattus norvegicus
Database: Gene Ontology annotations
Description: Any process that modulates the frequency, rate or extent of hair follicle cell proliferation.
Identifier: GO:0071336
Parent terms: is a regulation of cell population proliferation
Regulates: regulates hair follicle cell proliferation
Child terms with annotated genes: positive regulation of hair follicle cell proliferation (1)
Aspect: biological process
Evidence codes: ISO sequence orthology

Genes annotated directly (1):
- Runx1 (RUNX family transcription factor 1): acts upstream of or within, ISO

Further genes annotated to more specific terms (1):
Fgf10
